Diamond-Blackfan anemia 12
Xenopus laevis, Alliance of Genome Resources disease annotations

A Diamond-Blackfan anemia that has material basis in heterozygous mutation in the RPL15 gene on chromosome 3p24.2.

Identifier: DOID:0111882
Synonyms: DBA12; RPL15-RELATED CONDITION; RPL15-related Diamond-Blackfan anemia
Parent terms: is a autosomal dominant disease; is a Diamond-Blackfan anemia
Evidence codes: IEA electronic annotation

Associated genes (2):
- rpl15.L (ribosomal protein L15 L homeolog): implicated via orthology, IEA based on RPL15 (Hsa)
- rpl15.S (ribosomal protein L15 S homeolog): implicated via orthology, IEA based on RPL15 (Hsa)
